Organism: Homo sapiens
Source: ChEA3 tissue library, innate immunity
Content: genes co-expressed with the factor in samples of this tissue

Co-expressed genes (300):
PRKCD, SIRPA, MARK2, E2F4, ETV6, SZRD1, SLC9A8, OTUD5, GPR108, ARHGEF2, FIZ1, ARAF, DTX2P1, RUNX1, MT-ND3, TBC1D10B, UBE2Q1, SRPRA, CHST11, PEX14, BCL7B, CRTC2, RASSF3, ZNF384, NFIC,
WAS, PPP1R18, GPSM3, PRR13, PRR14, RAD23A, TAF10, ATG13, DOCK5, MTATP6P1, CREG1, ADPGK, F8A1, N4BP1, CTDP1, HLA-C, CNOT11, PPP1R3D, INO80B, OSCAR, AQP9, TMEM150B, MTND6P4, EHBP1L1, THOC7,
MYPOP, SPDYE16, UBE2Z, RAB8A, ZMIZ2, ZNF385A, PNKD, TTI1, ZBTB22, DYNLRB1, PANK2, ATP6V1E1, TOR1A, CFLAR, ZNF438, FMNL3, SRGN, CCNK, NKIRAS2, IQSEC2, SERPINA1, RFFL, GMIP, PPP1R35, SLC25A43,
S100A11, ZBTB7B, BRPF1, GRINA, PTPN23, MR1, TIGD6, UBALD1, CARD6, IL18, ZDHHC5, PPP1R11, CYTH1, PNRC1, SPI1, GSK3A, CAMTA2, LGALS8, TMEM214, FOXP4, R3HCC1L, TMEM127, LRCH4, JSRP1, MBD1,
LACTB, PGS1, DOK3, PLAGL2, ZNF513, SP2, HOMEZ, GORAB, LILRB4, DCAF15, MTRF1L, UTP3, VPS37C, SIK3, RP11-274B21.2, TEX261, CDKN2A, SGK3, CD48, DNAJB12, IRAK3, RNF167, IL4R, CLK2, NECAP2,
SUPT7L, PIK3CB, ACSL4, SIPA1, EVI2B, TAOK3, WBP2, P2RX4, GTPBP2, FMNL1, TBC1D1, PILRA, YBX3, ST3GAL1, HLA-B, CBLN3, ELF4, TPCN2, IGHMBP2, CCDC71L, TSNARE1, CTSS, R3HDM4, NAA60, CXCL16,
VSIG10L, MBD6, ABRAXAS2, SMG9, STAT6, OR7E38P, FAM117A, MSL3, PSMG2, MAN2B2, TXNDC11, RAB43, MTF1, FBRS, CYB5R4, ZBTB7A, FTH1, ATP5MF, MAP4K2, MAP2K7, WBP11, IL17RA, POLR2K, IL10RB, MLLT6,
ZNF782, ZMYND15, NUP98, CTBS, THAP4, CTD-2369P2.12, MED15, CEBPZOS, ZCCHC2, AP5B1, MED25, ZNF100, STX5, KMT2D, MILR1, MED18, BCL6, CTD-3214H19.4, ARRB2, RING1, SIGLEC7, TJAP1, STXBP2, MCTP1, CPT2,
ATF5, KLF9, PCTP, CLMN, ADGRE2, CCZ1B, CLN3, WHAMM, PPP1CA, DPH3, TRIM38, HEATR3, PARP12, SPPL2A, INO80E, MT-CO2, SPACA6, TAPBP, RPS6KA3, VAMP7, RILPL2, ARHGDIA, CDK9, GUCD1, SYMPK,
HLA-F, ABHD13, FUT4, THEMIS2, IRF2, URM1, BSG, ARL8A, IKBKG, LGALS9, LYN, NPLOC4, FAM157A, ZNF35, TRAPPC10, TMEM35B, ZDHHC3, SMPDL3A, TANK, SMARCD2, BMAL2, DSE, DUXAP9, ARHGEF11, KHNYN,
PLPBP, TSC22D4, NSUN3, POC1B, GS1-184P14.2, TFE3, VASP, TGFB1, MTX1, PYCR2, VAMP3, HSPBAP1, TRAPPC14, NCF2, ELF1, CD58, NUP62, RHBDF2, RASSF4, TMEM62, E2F3, CHRAC1, HLA-A, C18ORF21, CARD8,
CC2D1B, PPARGC1B, WASH7P, PEDS1, SYVN1, VRK2, MBNL1, TLN1, ALPK1, SUSD6, FAM231D, ANXA11, PREB, KXD1, IL13RA1, RCE1, NBEAL1, RAB4B, NACC1, AUP1, CD44, CASP10, CAPNS1, REXO1, HGH1

Transcription factor: MBD2 (methyl-CpG binding domain protein 2)
